Gene list: Regulation of Complement cascade
Species: Homo sapiens
Database: Harmonizome dataset Reactome Pathways 2024
Link: https://reactome.org/PathwayBrowser/#/R-HSA-977606
Set type: pathway
Association: protein-pathway associations from curated pathways
Measurement: association by literature curation

Genes (50):
C1QA, C1QB, C1QC, C1R, C1S, C2, C3, C3AR1, C4A, C4B, C4BPA, C4BPB, C5, C5AR1, C5AR2, C6, C7, C8A, C8B, C8G, C9, CD19, CD46, CD55, CD59,
CD81, CFB, CFH, CFHR1, CFHR2, CFHR3, CFHR4, CFHR5, CFI, CFP, CLU, CPB2, CPN1, CPN2, CR1, CR2, ELANE, F2, IGH, IGL, IGLL5, LOC102723407, PROS1, SERPING1, VTN
